Organism: Homo sapiens
Source: Gene Ontology annotations
Aspect: molecular function
Evidence codes: EXP inferred from experiment; IBA biological aspect of ancestor; IDA direct assay; IEA electronic annotation; ISS sequence or structural similarity; TAS traceable author statement

Genes annotated directly (6):
- ST8SIA1: enables, IDA PMID:18348864; IDA PMID:22885356; EXP PMID:7937974; EXP PMID:8058740; 6 more
- ST8SIA2: enables, IDA PMID:10766765; IDA PMID:9774483; TAS; IBA; 1 more
- ST8SIA3: enables, IDA PMID:10766765; IDA PMID:26192331; IDA PMID:9826427; TAS; 3 more
- ST8SIA4: enables, IDA PMID:10766765; IDA PMID:9774483; TAS; IBA; 1 more
- ST8SIA5: enables, TAS; IBA; IEA
- ST8SIA6: enables, TAS; IBA; IEA

GO term: alpha-N-acetylneuraminate alpha-2,8-sialyltransferase activity
Catalysis of the reaction: CMP-N-acetylneuraminate + alpha-N-acetylneuraminyl-(2->3)-beta-D-galactosyl-R = CMP + alpha-N-acetylneuraminyl-(2->8)-alpha-N-acetylneuraminyl-(2->3)-beta-D-galactosyl-R.
Identifier: GO:0003828
Synonyms: alpha-N-acetylneuraminide alpha-2,8-sialyltransferase activity
Parent terms: is a sialyltransferase activity
